Organism: Homo sapiens
Source: Harmonizome dataset NURSA Protein-Protein Interactions
Set type: interacting protein
Association: protein-protein associations by co-occurrence of proteins in complexes recovered using IP-MS
Measurement: protein complex by immuno-precipitation followed by mass spectrometry

Genes (5):
SYCP2L THEMIS IPO8 ARHGEF18 ATF7IP

Gene list: GOLGA2
golgin A2. The Golgi apparatus, which participates in glycosylation and transport of proteins and lipids in the secretory pathway, consists of a series of stacked cisternae (flattened membrane sacs). Interactions between the Golgi and microtubules are thought to be important for the reorganization of the Golgi after it fragments during mitosis. This gene encodes one of the golgins, a family of proteins localized to the Golgi. This encoded protein has been postulated to play roles in the stacking of Golgi cisternae and in vesicular transport. Several alternatively spliced transcript variants of this gene have been described, but the full-length nature of these variants has not been determined. [provided by RefSeq, Feb 2010] (NCBI Entrez Gene Database, 2801)
Link: http://www.ncbi.nlm.nih.gov/gene/2801
